Organism: Homo sapiens
Source: ChEA3 tissue library, fibroblast
Content: genes co-expressed with the factor in samples of this tissue

Co-expressed genes (300):
RP11-307A17.2 IKZF3 CATSPERG ZNF556 RPS6KA5 TCF23 C2orf81 CYP1A2 MPV17L ZNF383 NIBAN3 MRPS17P1 HAMP ZNF793 AC110926.4 FAM227A SPN PLIN5 CA5A SPATA6L TSLIG3C PRRG4 FAM221A MCF2L2 TRIM73
AC016712.1 FCAR DCDC1 LAIR1 PSPN DNAAF1 RP11-566K19.12 ZC3H12D CFAP97D1 CTC-281F24.3 TMEM145 CCL22 CTD-2521M24.4 ADGRD2 RP11-586D19.1 RP1L1 KLRD1 ZNF8 NLRP12 TMEM105 MYLK3 KIR3DX1 VAV1 RNF125 FRMPD1
ATP1A4 RP11-270M14.1 ADGRF1 CCDC198 PDE6A ABHD1 TTC22 SLFN12L SLC24A4 SPIB C5AR2 PKD1L2 IGSF6 SERPINA10 HAP1 EYS CACNG8 ZNF665 PCDHA4 CEACAM22P ATP6V0D2 ACOT11 CCDC30 SYTL1 NOS1
RP5-1000K24.2 AC156455.2 KCNB1 NCMAP RASSF6 LRRC57 CFAP107 YWHAQP5 SACK1F SCIMP NWD1 CCDC122 TDRD12 STMND1 ZNF713 ACBD7 TRIM58 LY9 CDC20B TNFRSF9 PRR19 ZBTB25 RP11-551L14.4 RP11-382D8.5 CD84
MEFV PIGR PTCHD1 ZNF506 SLC26A8 IYD ZNF835 AARD RCSD1 PDE4C ZNF843 MYCBPAP RP11-124D2.7 RP11-153M7.3 C4BPB CREG2 CATSPERB CR1 RP11-339B9.1 RASGRP3 NOTCH4 PPP5D1P TMEM266 ACOXL MANSC1
ZNF283 INPP5B SLC13A5 NUGGC GYG2P1 WFDC8 CEACAM1 LINC03042 HELB ZNF587 TERB1 NPFFR1 SEC14L6 PLEKHD1 VSIG1 ZNF396 GGT6 REXO1L1P ABCA13 CYP4F8 ASB18 LILRB1 TAF8 CDH17 INO80C
SHE INGX DRC8 KIF6 PRAM1 SFXN2 FCN1 VENTXP4 CLEC7A SLC28A2 RDH13 SV2C CHST6 MYO1F SLC15A1 SCAND2P GEMIN6 CCDC125 SH2D3A CYP4F3 HERC2P8 LINC02210 COL28A1 PAAF1 ODAPH
ZIM3 GPR82 CFAP69 STAP2 CNKSR3 BNIP3P28 ATP10B CA6 PGM5P2 HERC2P5 PLA2G4D CABP4 AL354828.1 RP11-231P20.2 CYTH4 FER1L5 UNC13C OPRD1 KCNG4 ZNF382 ACAP1 CFAP221 FBXW10 TTYH1 AGBL4
HCAR1 ANXA13 CCL28 AGXT BORCS8 PTPN7 PLA2G2D AL353898.1 NMNAT1 ZNF844 RP11-74M13.4 SIDT1 AGO3 FFAR4 FRRS1L TLCD3B BICDL1 CRX CTCFL CARD14 ELOCP33 ZNF620 FAM153B ZBTB8B TNFSF14
MSH5 HINFP RP11-536C10.3 ZNF169 EFCAB12 LRMDA ANKLE1 TTC16 MPIG6B FCRL2 ZNF157 GMFG MDS2 ZNF347 ZNF785 AC009967.3 WNT9B ASPA PINLYP SLC25A16 SGSM1 SLC47A1 IAPP CTB-134H23.3 SRARP
UNC80 CCDC88B XPNPEP3 BCL2L14 ZFP14 CYP2B7P RP11-454F8.2 IGHVII-30-43 SLC19A3 SLC14A2 DUOX1 VWA5B1 SYT5 SOX7 SEC14L4 MZB1 SLC52A1 GFI1B C4orf36 SLC1A6 WDR97 DHODH KRTAP9-6 AC111200.2 MAST1
CLEC3A RPS6P20 SLC51A ACSM2A ATP6V0A2 GNRHR2 DIRAS2 POU2AF1 ARHGAP15 PRSS27 MDM4 ZNF431 ARL11 C5AR1 BNIP3P37 PTPN3 PCDHA9 LRG1 CCNB3P1 HTN1 LAT2 SYNE4 LDHAL6CP XKR9 AL023806.1

Transcription factor: ZNF674 (zinc finger protein 674)
